Gene class: Predicted membrane proteins (part 1 of 2)
Species: Homo sapiens
Database: Human Protein Atlas

Genes (5573):
A3GALT2, A4GALT, AACS, AADACL3, AADACL4, AASDH, ABCA1, ABCA10, ABCA12, ABCA13, ABCA2, ABCA3, ABCA4, ABCA5, ABCA6, ABCA7, ABCA8, ABCA9, ABCB1, ABCB10, ABCB11, ABCB4, ABCB5, ABCB6, ABCB7,
ABCB8, ABCB9, ABCC1, ABCC10, ABCC11, ABCC12, ABCC2, ABCC3, ABCC4, ABCC5, ABCC6, ABCC8, ABCC9, ABCD1, ABCD2, ABCD3, ABCD4, ABCG1, ABCG2, ABCG4, ABCG5, ABCG8, ABHD1, ABHD12, ABHD13,
ABHD14A, ABHD16A, ABHD2, ABHD3, ABHD6, ABO, AC171558.3, AC213203.2, ACBD4, ACBD5, ACE, ACE2, ACER1, ACER2, ACER3, ACHE, ACKR1, ACKR2, ACKR3, ACKR4, ACKR5, ACP2, ACP3, ACP4, ACSBG2,
ACSF2, ACSF3, ACSL1, ACSL3, ACSL4, ACSL5, ACSL6, ACSM1, ACSM2A, ACSM2B, ACSM4, ACSM6, ACSS1, ACSS2, ACSS3, ACVR1, ACVR1B, ACVR1C, ACVR2A, ACVR2B, ACVRL1, ADA, ADAM10, ADAM11, ADAM12,
ADAM15, ADAM17, ADAM18, ADAM19, ADAM2, ADAM20, ADAM21, ADAM22, ADAM23, ADAM28, ADAM29, ADAM30, ADAM32, ADAM33, ADAM7, ADAM8, ADAM9, ADAMTSL2, ADCK2, ADCK5, ADCY1, ADCY10, ADCY2, ADCY3, ADCY4,
ADCY5, ADCY6, ADCY7, ADCY8, ADCY9, ADCYAP1R1, ADGRA1, ADGRA2, ADGRA3, ADGRB1, ADGRB2, ADGRB3, ADGRD1, ADGRD2, ADGRE1, ADGRE2, ADGRE3, ADGRE5, ADGRF1, ADGRF3, ADGRF4, ADGRF5, ADGRG1, ADGRG2, ADGRG3,
ADGRG4, ADGRG5, ADGRG6, ADGRG7, ADGRL1, ADGRL2, ADGRL3, ADGRL4, ADGRV1, ADIG, ADIPOR1, ADIPOR2, ADNP, ADORA1, ADORA2A, ADORA2B, ADORA3, ADPRM, ADRA1A, ADRA1B, ADRA1D, ADRA2A, ADRA2B, ADRA2C, ADRB1,
ADRB2, ADRB3, ADTRP, AFG3L2, AGER, AGL, AGMO, AGPAT1, AGPAT2, AGPAT3, AGPAT4, AGPAT5, AGT, AGTR1, AGTR2, AGTRAP, AIFM1, AIG1, AJAP1, AKAP1, AKAP6, AL161785.2, ALCAM, ALDH16A1, ALDH3A2,
ALDH3B2, ALDH6A1, ALG1, ALG10, ALG10B, ALG11, ALG12, ALG14, ALG2, ALG3, ALG5, ALG6, ALG8, ALG9, ALK, ALOX5AP, ALPK1, ALPL, AMFR, AMHR2, AMIGO1, AMIGO2, AMIGO3, AMN, ANAPC1,
ANKH, ANKLE1, ANKLE2, ANKRD29, ANKRD46, ANKS1A, ANO1, ANO10, ANO2, ANO3, ANO4, ANO5, ANO6, ANO7, ANO8, ANO9, ANPEP, ANTKMT, ANTXR1, ANTXR2, ANTXRL, AP5S1, APCDD1, APCDD1L, APH1A,
APH1B, APLNR, APLP1, APLP2, APMAP, APOC4-APOC2, APOL1, APOL2, APOL4, APOL6, APOLD1, APOO, APOOL, APP, AQP1, AQP10, AQP11, AQP12A, AQP12B, AQP2, AQP3, AQP4, AQP5, AQP6, AQP7,
AQP7B, AQP8, AQP9, AQR, AREG, AREL1, ARHGAP1, ARHGAP11A-SCG5, ARHGAP26, ARHGAP42, ARL10, ARL6IP1, ARL6IP5, ARL6IP6, ARLN, ARMC10, ARMCX1, ARMCX2, ARMCX3, ARMCX6, ARMH4, ARSD, ARSF, ARSH, ARSL,
ART1, ART3, ART4, ARV1, ASAH1, ASB11, ASB18, ASB5, ASGR2, ASIC1, ASIC2, ASIC3, ASIC4, ASIC5, ASPH, ASPHD1, ASPHD2, ASPNAT, ASTN1, ASTN2, ASZ1, ATAD1, ATF6, ATF6B, ATF7,
ATG9A, ATG9B, ATL1, ATL2, ATL3, ATP10A, ATP10B, ATP10D, ATP11A, ATP11B, ATP11C, ATP12A, ATP13A1, ATP13A2, ATP13A3, ATP13A4, ATP13A5, ATP1A1, ATP1A2, ATP1A3, ATP1A4, ATP1B1, ATP1B2, ATP1B3, ATP1B4,
ATP2A1, ATP2A2, ATP2A3, ATP2B1, ATP2B2, ATP2B3, ATP2B4, ATP2C1, ATP2C2, ATP4A, ATP4B, ATP5MC1, ATP5MC2, ATP5MC3, ATP5MF, ATP5MG, ATP5MGL, ATP5MJ, ATP5MK, ATP5PB, ATP6AP1, ATP6AP2, ATP6V0A1, ATP6V0A2, ATP6V0A4,
ATP6V0B, ATP6V0C, ATP6V0E1, ATP6V0E2, ATP7A, ATP7B, ATP8A1, ATP8A2, ATP8B1, ATP8B2, ATP8B3, ATP8B4, ATP9A, ATP9B, ATPSCKMT, ATR, ATRAID, ATRN, ATRNL1, ATXN3, AUP1, AVL9, AVPR1A, AVPR1B, AVPR2,
AWAT1, AWAT2, AXL, B3GALT2, B3GAT3, B3GNT2, B4GALNT2, B4GALT1, B4GALT2, BACE1, BACE2, BAK1, BAMBI, BCAM, BCAP29, BCAP31, BCL2, BCL2L1, BCL2L10, BCL2L13, BCL2L2, BCS1L, BDKRB1, BDKRB2, BDNF,
BEAN1, BEST1, BEST2, BEST3, BEST4, BET1, BET1L, BFAR, BIK, BLTP1, BMPR1A, BMPR1B, BMPR2, BNIP1, BNIP3, BNIP3L, BNIPL, BOC, BOK, BPNT2, BRI3, BRI3BP, BRICD5, BRS3, BRSK1,
BRSK2, BSCL2, BSG, BSND, BST2, BTC, BTLA, BTN1A1, BTN2A1, BTN2A2, BTN3A1, BTN3A2, BTN3A3, BTNL2, BTNL3, BTNL8, BTNL9, C11orf24, C11orf87, C12orf76, C14orf132, C14orf180, C16orf54, C17orf113, C17orf78,
C18orf32, C19orf18, C19orf38, C1orf159, C1orf162, C1orf185, C1orf210, C1QB, C20orf141, C2CD2L, C2orf92, C3AR1, C3orf18, C3orf52, C3orf80, C5AR1, C5AR2, C5orf15, C6orf136, C6orf47, C6orf89, C9orf57, CA12, CA14, CA4,
CA9, CABLES2, CABP7, CACFD1, CACHD1, CACNA1A, CACNA1B, CACNA1C, CACNA1D, CACNA1E, CACNA1F, CACNA1G, CACNA1H, CACNA1I, CACNA1S, CACNA2D1, CACNA2D3, CACNA2D4, CACNB4, CACNG1, CACNG2, CACNG3, CACNG4, CACNG5, CACNG6,
CACNG7, CACNG8, CADM1, CADM2, CADM3, CADM4, CALCR, CALCRL, CALHM1, CALHM2, CALHM3, CALHM4, CALHM5, CALHM6, CALN1, CALY, CAMK1, CAMK1D, CAMK1G, CAMK2A, CAMK2B, CAMK2D, CAMK2G, CAMK4, CAMKK2,
CAMLG, CANT1, CANX, CARD19, CASD1, CASK, CASR, CATSPER1, CATSPER2, CATSPER3, CATSPER4, CATSPERB, CATSPERD, CATSPERE, CATSPERG, CATSPERH, CATSPERQ, CAV1, CAV2, CAV3, CBARP, CCDC107, CCDC136, CCDC141, CCDC144A,
CCDC163, CCDC167, CCDC188, CCDC47, CCDC51, CCDC90B, CCKAR, CCKBR, CCL5, CCL7, CCPG1, CCR1, CCR10, CCR2, CCR3, CCR4, CCR5, CCR6, CCR7, CCR8, CCR9, CCRL2, CD101, CD109, CD151,
CD163, CD163L1, CD164, CD164L2, CD180, CD19, CD1A, CD1B, CD1C, CD1D, CD1E, CD2, CD200, CD200R1, CD200R1L, CD207, CD209, CD22, CD226, CD244, CD247, CD248, CD27, CD274, CD276,
CD28, CD300A, CD300C, CD300E, CD300H, CD300LB, CD300LD, CD300LF, CD300LG, CD302, CD320, CD33, CD34, CD36, CD37, CD3D, CD3E, CD3G, CD4, CD40, CD40LG, CD44, CD46, CD47, CD48,
CD5, CD52, CD53, CD55, CD58, CD59, CD6, CD63, CD68, CD69, CD7, CD70, CD72, CD74, CD79A, CD79B, CD80, CD81, CD82, CD83, CD84, CD86, CD8A, CD8B, CD8B2,
CD9, CD93, CD96, CD99, CD99L2, CDAN1, CDC14B, CDC14C, CDC50A, CDC50B, CDCP1, CDCP2, CDH1, CDH10, CDH11, CDH12, CDH15, CDH16, CDH17, CDH18, CDH19, CDH2, CDH20, CDH22, CDH23,
CDH24, CDH26, CDH3, CDH4, CDH5, CDH6, CDH7, CDH8, CDH9, CDHR1, CDHR2, CDHR3, CDHR4, CDHR5, CDIP1, CDIPT, CDKAL1, CDON, CDRT15L2, CDS1, CDS2, CEACAM1, CEACAM19, CEACAM20, CEACAM21,
CEACAM3, CEACAM4, CEACAM5, CEACAM6, CEACAM7, CEBPZOS, CELSR1, CELSR2, CELSR3, CEMIP2, CEND1, CEP170, CEP43, CEP95, CEPT1, CERS1, CERS2, CERS3, CERS4, CERS5, CERS6, CFAP46, CFAP47, CFAP54, CFAP57,
CFAP61, CFTR, CGREF1, CGRRF1, CH25H, CHEK2, CHIC1, CHIC2, CHL1, CHML, CHODL, CHPT1, CHRFAM7A, CHRM1, CHRM2, CHRM3, CHRM4, CHRM5, CHRNA1, CHRNA10, CHRNA2, CHRNA3, CHRNA4, CHRNA5, CHRNA6,
CHRNA7, CHRNA9, CHRNB1, CHRNB2, CHRNB3, CHRNB4, CHRND, CHRNE, CHRNG, CHST10, CHST12, CHST14, CHST15, CHST2, CHST3, CHST5, CHST9, CIP2A, CIROP, CISD1, CISD2, CIST1, CKAP4, CKLF, CKLF-CMTM1,
CLCA2, CLCA4, CLCC1, CLCN1, CLCN2, CLCN3, CLCN4, CLCN5, CLCN6, CLCN7, CLCNKA, CLCNKB, CLDN1, CLDN10, CLDN11, CLDN12, CLDN14, CLDN15, CLDN16, CLDN17, CLDN18, CLDN19, CLDN2, CLDN20, CLDN22,
CLDN23, CLDN24, CLDN25, CLDN3, CLDN34, CLDN4, CLDN5, CLDN6, CLDN7, CLDN8, CLDN9, CLDND1, CLDND2, CLEC10A, CLEC12A, CLEC12B, CLEC14A, CLEC17A, CLEC1A, CLEC1B, CLEC2A, CLEC2D, CLEC2L, CLEC4A, CLEC4C,
CLEC4E, CLEC4F, CLEC4G, CLEC4M, CLEC5A, CLEC6A, CLEC7A, CLEC9A, CLGN, CLIP4, CLK1, CLK4, CLMN, CLMP, CLN3, CLN6, CLN8, CLPTM1, CLPTM1L, CLRN1, CLRN2, CLRN3, CLSTN1, CLSTN2, CLSTN3,
CLTRN, CLYBL, CMKLR1, CMKLR2, CMTM1, CMTM2, CMTM3, CMTM4, CMTM5, CMTM6, CMTM7, CMTM8, CMTR2, CNEP1R1, CNGA1, CNGA2, CNGA3, CNGA4, CNGB1, CNGB3, CNIH1, CNIH2, CNIH3, CNIH4, CNMD,
CNNM1, CNNM2, CNNM3, CNNM4, CNOT1, CNPPD1, CNR1, CNR2, CNST, CNTD1, CNTFR, CNTN6, CNTNAP1, CNTNAP2, CNTNAP3, CNTNAP3B, CNTNAP4, CNTNAP5, COA1, COA3, COL13A1, COL17A1, COL25A1, COLEC12, COQ2,
COQ7, CORIN, COX10, COX11, COX14, COX15, COX18, COX20, COX4I1, COX4I2, COX6A1, COX6C, COX7A1, COX7A2, COX7A2L, COX7B, COX7B2, COX7C, COX8A, COX8C, COXFA4, COXFA4L2, CPD, CPLANE1, CPM,
CPOX, CPT1A, CPT1B, CPT1C, CR1, CR2, CRB1, CRB2, CRB3, CREB3, CREB3L1, CREB3L2, CREB3L3, CREB3L4, CRELD1, CRHR1, CRHR2, CRIM1, CRLF2, CRLS1, CRTAM, CRYAB, CS, CSF1, CSF1R,
CSF2RA, CSF2RB, CSF3R, CSMD1, CSMD2, CSMD3, CSNK1E, CSNK1G1, CSPG4, CSPG5, CTAGE1, CTAGE15, CTAGE4, CTAGE6, CTAGE8, CTAGE9, CTCFL, CTDNEP1, CTLA4, CTNS, CTSC, CTSK, CTXN1, CTXN2, CTXN3,
CTXND1, CTXND2, CUX1, CUX2, CUZD1, CWC27, CWH43, CX3CL1, CX3CR1, CXADR, CXCL16, CXCR1, CXCR2, CXCR3, CXCR4, CXCR5, CXCR6, CXorf66, CYB561, CYB561A3, CYB561D1, CYB561D2, CYB5A, CYB5B, CYB5R2,
CYB5R3, CYBA, CYBB, CYBC1, CYBRD1, CYC1, CYP19A1, CYP1A1, CYP1A2, CYP1B1, CYP20A1, CYP26C1, CYP2D6, CYP2S1, CYP2U1, CYP39A1, CYP3A4, CYP3A43, CYP3A5, CYP3A7, CYP3A7-CYP3A51P, CYP4F12, CYP4F22, CYP4F8, CYP4V2,
CYP4Z1, CYP51A1, CYP7B1, CYP8B1, CYSLTR1, CYSLTR2, CYYR1, DAD1, DAG1, DAGLA, DAGLB, DAPK1, DAPK2, DAPK3, DAPL1, DCAF17, DCAKD, DCBLD1, DCBLD2, DCC, DCHS1, DCHS2, DCLK1, DCLK3, DCP1B,
DCST1, DCST2, DCSTAMP, DCT, DDOST, DDR1, DDR2, DDX3X, DEGS1, DEGS2, DEMA1, DENND1A, DENND1B, DENND3, DENND4B, DENND4C, DENND5A, DENND5B, DERL1, DERL2, DERL3, DEUP1, DEXI, DGAT1, DGAT2,
DGAT2L6, DGCR2, DGKE, DHCR24, DHCR7, DHODH, DHRS3, DHRS7B, DHRS9, DHX36, DIABLO, DIO1, DIO2, DIO3, DIP2A, DIP2C, DIPK1A, DIPK1B, DISP1, DISP2, DISP3, DLK1, DLK2, DLL1, DLL3,
DLL4, DMAC1, DMPK, DMRT2, DMXL2, DNAH2, DNAJB12, DNAJB14, DNAJC1, DNAJC11, DNAJC13, DNAJC14, DNAJC15, DNAJC16, DNAJC18, DNAJC22, DNAJC25, DNAJC30, DNAJC4, DNAJC5, DNAJC5B, DNAJC5G, DNER, DNPEP, DOK7,
DOLK, DOLPP1, DONSON, DOP1A, DPAGT1, DPEP2, DPEP3, DPM2, DPM3, DPP10, DPP6, DPY19L1, DPY19L2, DPY19L3, DPY19L4, DRAM1, DRAM2, DRD1, DRD2, DRD3, DRD4, DRD5, DSC1, DSC2, DSC3,
DSCAM, DSCAML1, DSE, DSEL, DSG1, DSG2, DSG3, DSG4, DTNA, DUOX1, DUOX2, DUOXA1, DUOXA2, DUS4L-BCAP29, DUSP13B, DYM, DYNAP, DYRK2, DYSF, DZIP3, E2F5, EBLN1, EBP, EBPL, ECE1,
ECE2, ECEL1, ECSCR, EDA, EDA2R, EDAR, EDNRA, EDNRB, EDRF1, EEF1AKMT4-ECE2, EEF1E1, EFCAB14, EFNA3, EFNA4, EFNA4-EFNA3, EFNA5, EFNB1, EFNB2, EFNB3, EGF, EGFR, EI24, EIF2AK3, EIF3E, EIF3L,
ELAPOR1, ELAPOR2, ELFN1, ELFN2, ELMOD1, ELOVL1, ELOVL2, ELOVL3, ELOVL4, ELOVL5, ELOVL6, ELOVL7, ELP6, EMB, EMC1, EMC10, EMC3, EMC4, EMC6, EMC7, EMCN, EMD, EMP1, EMP2, EMP3,
ENDOD1, ENG, ENPEP, ENPP1, ENPP4, ENPP5, ENSG00000173366, ENSG00000197991, ENSG00000198211, ENSG00000241690, ENSG00000249590, ENSG00000250264, ENSG00000250349, ENSG00000250424, ENSG00000250644, ENSG00000251357, ENSG00000254692, ENSG00000254979, ENSG00000255641, ENSG00000258417, ENSG00000258529, ENSG00000258674, ENSG00000258881, ENSG00000259371, ENSG00000260272,
ENSG00000260342, ENSG00000260643, ENSG00000261130, ENSG00000261717, ENSG00000261832, ENSG00000262660, ENSG00000263620, ENSG00000265118, ENSG00000267001, ENSG00000267740, ENSG00000269035, ENSG00000272297, ENSG00000273154, ENSG00000273554, ENSG00000275163, ENSG00000283208, ENSG00000283761, ENSG00000283765, ENSG00000284732, ENSG00000284776, ENSG00000285218, ENSG00000285526, ENSG00000285749, ENSG00000285868, ENSG00000285880,
ENSG00000285947, ENSG00000285982, ENSG00000286235, ENSG00000286268, ENSG00000288053, ENSG00000288635, ENSG00000288681, ENSG00000288695, ENSG00000289258, ENTPD1, ENTPD2, ENTPD3, ENTPD4, ENTPD6, ENTPD7, ENTPD8, ENTREP1, ENTREP2, ENTREP3, EOGT, EPB41, EPB41L2, EPB41L3, EPCAM, EPGN,
EPHA1, EPHA10, EPHA2, EPHA3, EPHA4, EPHA5, EPHA6, EPHA7, EPHA8, EPHB1, EPHB2, EPHB3, EPHB4, EPHB6, EPOR, EPSTI1, EQTN, ERBB2, ERBB3, ERBB4, ERCC6L2, EREG, ERG28, ERGIC1, ERGIC2,
ERGIC3, ERLN, ERMAP, ERMARD, ERMP1, ERN1, ERN2, ERVFRD-1, ERVMER34-1, ERVV-1, ERVV-2, ERVW-1, ESAM, ESPL1, ESYT1, ESYT2, ESYT3, ETFDH, ETNK1, EVA1A, EVA1C, EVC, EVC2, EVI2A, EVI2B,
EVI5, EVI5L, EXD2, EXT1, EXT2, EXTL3, F11R, F2R, F2RL1, F2RL2, F2RL3, F3, FA2H, FAABTP, FAAH, FADS1, FADS2, FADS3, FADS6, FAF2, FAIM2, FAM162A, FAM162B, FAM163A, FAM163B,
FAM171A1, FAM171A2, FAM171B, FAM174A, FAM174B, FAM174C, FAM187A, FAM187B, FAM209A, FAM209B, FAM234A, FAM234B, FAM241A, FAM241B, FAM3B, FAM76B, FAM8A1, FAM9C, FAN1, FANCA, FANCI, FAR1, FAR2, FAS, FASLG,
FAT1, FAT2, FAT3, FAT4, FATE1, FAXDC2, FBH1, FBXL17, FBXW12, FCAMR, FCAR, FCER1A, FCER1G, FCER2, FCGR1A, FCGR2A, FCGR2B, FCGR2C, FCGR3A, FCGR3B, FCGRT, FCMR, FCRL1, FCRL2, FCRL3,
FCRL4, FCRL5, FCRL6, FDFT1, FER1L5, FER1L6, FFAR1, FFAR2, FFAR3, FFAR4, FGFR1, FGFR2, FGFR3, FGFR4, FGFRL1, FHIP1B, FIG4, FIMP1, FIS1, FITM1, FITM2, FKBP11, FKBP1A, FKBP8, FKRP,
FLRT1, FLRT2, FLRT3, FLT1, FLT3, FLT3LG, FLT4, FLVCR1, FLVCR2, FMNL1, FMO1, FMO2, FMO3, FMO4, FMO5, FMR1NB, FNDC10, FNDC3A, FNDC3B, FNDC4, FNDC5, FNDC9, FOCAD, FOLH1, FOLR1,
FOLR2, FPR1, FPR2, FPR3, FRAS1, FREM2, FRMD3, FRMD5, FRRS1, FRRS1L, FSD1L, FSHR, FURIN, FUT1, FUT2, FUT3, FUT4, FUT5, FUT6, FUT8, FUT9, FUZ, FXYD1, FXYD2, FXYD3,
FXYD4, FXYD5, FXYD6, FXYD6-FXYD2, FXYD7, FZD1, FZD10, FZD2, FZD3, FZD4, FZD5, FZD6, FZD7, FZD8, FZD9, G3BP1, G6PC1, G6PC2, G6PC3, GAA, GABBR1, GABBR2, GABRA1, GABRA2, GABRA3,
GABRA4, GABRA5, GABRA6, GABRB1, GABRB2, GABRB3, GABRD, GABRE, GABRG1, GABRG2, GABRG3, GABRP, GABRQ, GABRR1, GABRR2, GABRR3, GAL3ST4, GALC, GALNT1, GALNT11, GALNT14, GALNT18, GALNT3, GALNT9, GALNTL5,
GALR1, GALR2, GALR3, GARIN2, GASK1B, GCGR, GDAP1, GDAP1L1, GDE1, GDPD1, GDPD2, GDPD3, GDPD4, GDPD5, GET1, GET1-SH3BGR, GFPT1, GFPT2, GFRA1, GFRA3, GFRAL, GFY, GGCX, GGT1, GGT6,
GGT7, GHITM, GHR, GHRHR, GHSR, GIMAP1, GIMAP1-GIMAP5, GIMAP2, GIMAP4, GIMAP5, GINM1, GIPR, GJA1, GJA10, GJA3, GJA4, GJA5, GJA8, GJA9, GJB1, GJB2, GJB3, GJB4, GJB5, GJB6,
GJB7, GJC1, GJC2, GJC3, GJD2, GJD3, GJD4, GJE1, GK, GK2, GK3, GLCCI1, GLG1, GLIPR1, GLIPR1L2, GLMP, GLP1R, GLP2R, GLRA1, GLRA2, GLRA3, GLRB, GNAS, GNE, GNPTAB,
GNRHR, GOLGA5, GOLGB1, GOLIM4, GOLT1A, GOLT1B, GOSR1, GOSR2, GP1BA, GP1BB, GP2, GP5, GP6, GP9, GPA33, GPAA1, GPAM, GPAT2, GPAT3, GPAT4, GPBAR1, GPC1, GPC3, GPC4, GPER1,
GPHRA, GPHRB, GPI, GPM6A, GPM6B, GPNMB, GPR101, GPR107, GPR108, GPR119, GPR12, GPR132, GPR135, GPR137, GPR137B, GPR137C, GPR139, GPR141, GPR142, GPR143, GPR146, GPR148, GPR149, GPR15, GPR150,
GPR151, GPR152, GPR153, GPR155, GPR156, GPR157, GPR158, GPR160, GPR161, GPR162, GPR17, GPR171, GPR173, GPR174, GPR176, GPR179, GPR18, GPR180, GPR183, GPR19, GPR20, GPR21, GPR22, GPR25, GPR26,
GPR27, GPR3, GPR31, GPR32, GPR33, GPR34, GPR35, GPR37, GPR37L1, GPR39, GPR4, GPR42, GPR45, GPR50, GPR52, GPR55, GPR6, GPR61, GPR62, GPR63, GPR65, GPR68, GPR75, GPR78, GPR82,
GPR83, GPR84, GPR85, GPR87, GPR88, GPRC5A, GPRC5B, GPRC5C, GPRC5D, GPRC6A, GPSM2, GRAMD1A, GRAMD1B, GRAMD1C, GRAMD2A, GRAMD2B, GRAMD4, GREB1, GRIA1, GRIA2, GRIA3, GRIA4, GRID1, GRID2, GRIK1,
GRIK2, GRIK3, GRIK4, GRIK5, GRIN1, GRIN2A, GRIN2B, GRIN2C, GRIN2D, GRIN3A, GRIN3B, GRINA, GRM1, GRM2, GRM3, GRM4, GRM5, GRM6, GRM7, GRM8, GRPR, GSG1, GSG1L, GSG1L2, GSK3B,
GSTCD, GTF3C1, GTF3C3, GUCY2C, GUCY2D, GUCY2F, GULP1, GYPA, GYPB, GYPC, GYPE, HACD1, HACD2, HACD3, HACD4, HACL2, HAPLN3, HAS1, HAS2, HAS3, HAVCR1, HAVCR2, HBD, HBEGF, HBS1L,
HCAR1, HCAR2, HCAR3, HCN1, HCN2, HCN3, HCN4, HCRTR1, HCRTR2, HCST, HDAC10, HEATR5A, HECTD4, HEG1, HELZ, HEPACAM, HEPACAM2, HEPH, HEPHL1, HERC2, HERC4, HERC5, HERC6, HERPUD1, HERPUD2,
HFE, HGSNAT, HHAT, HHATL, HHIP, HHLA2, HIGD1A, HIGD1B, HIGD1C, HIGD2A, HIGD2B, HIPK1, HIPK2, HIPK3, HJV, HLA-A, HLA-B, HLA-C, HLA-DMA, HLA-DMB, HLA-DOA, HLA-DOB, HLA-DPA1, HLA-DPB1, HLA-DQA1,
HLA-DQA2, HLA-DQB1, HLA-DQB2, HLA-DRA, HLA-DRB1, HLA-DRB5, HLA-E, HLA-F, HLA-G, HM13, HMGCR, HMOX1, HMOX2, HOXC11, HPN, HPS3, HRH1, HRH2, HRH3, HRH4, HRK, HS3ST4, HS6ST2, HSD11B1L, HSD11B2,
HSD17B12, HSD17B2, HSD17B3, HSD17B7, HSD3B1, HSD3B2, HSD3B7, HSDL1, HTATIP2, HTR1A, HTR1B, HTR1D, HTR1E, HTR1F, HTR2A, HTR2B, HTR2C, HTR3A, HTR3B, HTR3C, HTR3D, HTR3E, HTR4, HTR5A, HTR6,
HTR7, HTRA2, HTT, HUWE1, HVCN1, HYAL2, HYAL4, ICA1, ICAM1, ICAM2, ICAM3, ICAM4, ICAM5, ICMT, ICOS, ICOSLG, IER3, IER3IP1, IFI27, IFI30, IFI6, IFITM1, IFITM10, IFITM2, IFITM3,
IFITM5, IFNAR1, IFNAR2, IFNAR2-IL10RB, IFNGR1, IFNGR2, IFNLR1, IFRD1, IFRD2, IGDCC3, IGDCC4, IGF1R, IGF2, IGF2R, IGFLR1, IGHA1, IGHA2, IGHD, IGHE, IGHG1, IGHG2, IGHG3, IGHG4, IGHM, IGSF1,
IGSF11, IGSF23, IGSF3, IGSF5, IGSF6, IGSF8, IGSF9, IGSF9B, IKBIP, IKZF1, IL10RA, IL10RB, IL11RA, IL12RB1, IL12RB2, IL13RA1, IL13RA2, IL15RA, IL17RA, IL17RB, IL17RC, IL17RD, IL17RE, IL18R1, IL18RAP,
IL1R1, IL1R2, IL1RAP, IL1RAPL1, IL1RAPL2, IL20RA, IL20RB, IL21R, IL22RA1, IL23R, IL27RA, IL2RA, IL2RB, IL2RG, IL31RA, IL33R, IL36R, IL3RA, IL4R, IL5RA, IL6, IL6R, IL6ST, IL7R, IL9R,
ILDR1, ILDR2, IMMP2L, IMPG2, INAFM2, INO80C, INPP4A, INPP4B, INPP5F, INPP5J, INSIG1, INSIG2, INSR, INSRR, INTS1, INTS14, INTS2, IQCF1, IQCF3, IQCF5, IQGAP2, IRAG1, IRAG2, ISLR2, ITFG1,
ITGA1, ITGA10, ITGA11, ITGA2, ITGA2B, ITGA3, ITGA4, ITGA5, ITGA6, ITGA7, ITGA8, ITGA9, ITGAD, ITGAE, ITGAL, ITGAM, ITGAV, ITGAX, ITGB1, ITGB2, ITGB3, ITGB4, ITGB5, ITGB6, ITGB7,
ITGB8, ITM2A, ITM2B, ITM2C, ITPR1, ITPR2, ITPR3, ITPRIP, ITPRIPL1, ITPRIPL2, ITSN1, IYD, IZUMO1, IZUMO2, IZUMO3, JAG1, JAG2, JAGN1, JAKMIP1, JAKMIP2, JAKMIP3, JAM2, JAM3, JAML, JKAMP,
JPH1, JPH2, JPH3, JPH4, JTB, KALRN, KANSL1L, KASH5, KCNA1, KCNA10, KCNA2, KCNA3, KCNA4, KCNA5, KCNA6, KCNA7, KCNB1, KCNB2, KCNC1, KCNC2, KCNC3, KCNC4, KCND1, KCND2, KCND3,
KCNE1, KCNE2, KCNE3, KCNE4, KCNE5, KCNF1, KCNG1, KCNG2, KCNG3, KCNG4, KCNH1, KCNH2, KCNH3, KCNH4, KCNH5, KCNH6, KCNH7, KCNH8, KCNJ1, KCNJ10, KCNJ11, KCNJ12, KCNJ13, KCNJ14, KCNJ15,
KCNJ16, KCNJ18, KCNJ2, KCNJ3, KCNJ4, KCNJ5, KCNJ6, KCNJ8, KCNJ9, KCNK1, KCNK10, KCNK12, KCNK13, KCNK15, KCNK16, KCNK17, KCNK18, KCNK2, KCNK3, KCNK4, KCNK5, KCNK6, KCNK7, KCNK9, KCNMA1,
KCNMB1, KCNMB2, KCNMB3, KCNMB4, KCNN1, KCNN2, KCNN3, KCNN4, KCNQ1, KCNQ2, KCNQ3, KCNQ4, KCNQ5, KCNS1, KCNS2, KCNS3, KCNT1, KCNT2, KCNU1, KCNV1, KCNV2, KCTD7, KCTD8, KDELR1, KDELR2,
KDELR3, KDR, KDSR, KEL, KHDC1, KIAA0319, KIAA0319L, KIAA1549, KIAA1549L, KIAA2013, KIDINS220, KIR2DL1, KIR2DL3, KIR2DL4, KIR3DL1, KIR3DL2, KIR3DL3, KIRREL1, KIRREL2, KIRREL3, KISS1R, KIT, KITLG, KL, KLB,
KLRB1, KLRC1, KLRC2, KLRC3, KLRC4, KLRD1, KLRF1, KLRF2, KLRG1, KLRG2, KLRK1, KMO, KMT2E, KNCN, KREMEN1, KREMEN2, KRTCAP2, KRTCAP3, KTN1, L1CAM, LAG3, LAIR1, LAMP1, LAMP2, LAMP3,
LAMP5, LAPTM4A, LAPTM4B, LAPTM5, LARP4B, LAT, LAX1, LAYN, LBR, LCLAT1, LCT, LCTL, LDAF1, LDAH, LDLR, LDLRAD1, LDLRAD3, LDLRAD4, LEMD1, LEMD2, LEMD3, LENG8, LEPR, LEPROT, LEPROTL1,
LETM1, LETM2, LETMD1, LGR4, LGR5, LGR6, LHCGR, LHFPL1, LHFPL2, LHFPL3, LHFPL4, LHFPL5, LHFPL6, LHFPL7, LIFR, LILRA1, LILRA2, LILRA4, LILRA5, LILRA6, LILRB1, LILRB2, LILRB3, LILRB4, LILRB5,
LIM2, LINC02203, LINC02210-CRHR1, LINGO1, LINGO2, LINGO3, LINGO4, LITAF, LITAFD, LMAN1, LMAN1L, LMAN2, LMAN2L, LMBR1, LMBR1L, LMBRD1, LMBRD2, LMF1, LMF2, LMLN, LMO7, LMTK1, LMTK2, LMTK3, LNPEP,
LNPK, LOC102723532, LOC112694756, LOC128031833, LOC128092249, LOC128125816, LOC128706665, LPAR1, LPAR2, LPAR3, LPAR4, LPAR5, LPAR6, LPCAT1, LPCAT2, LPCAT3, LPCAT4, LPGAT1, LRAT, LRCH1, LRCH3, LRCH4, LRFN1, LRFN2, LRFN3,
LRFN4, LRFN5, LRIG1, LRIG2, LRIG3, LRIT1, LRIT2, LRIT3, LRP1, LRP10, LRP11, LRP12, LRP1B, LRP2, LRP3, LRP4, LRP5, LRP6, LRP8, LRRC15, LRRC19, LRRC24, LRRC25, LRRC26, LRRC3,
LRRC32, LRRC37A, LRRC37A2, LRRC37A3, LRRC37B, LRRC38, LRRC3B, LRRC3C, LRRC4, LRRC4B, LRRC4C, LRRC52, LRRC53, LRRC55, LRRC59, LRRC66, LRRC70, LRRC8A, LRRC8B, LRRC8C, LRRC8D, LRRC8E, LRRN1, LRRN2, LRRN3,
LRRN4, LRRN4CL, LRRTM1, LRRTM2, LRRTM3, LRRTM4, LRTM1, LRTM2, LRTM3, LRTOMT, LSAMP, LSMEM1, LSMEM2, LSR, LST1, LTAP1, LTB4R, LTB4R2, LTBR, LTC4S, LTK, LTN1, LY6D, LY6E, LY6G6C,
LY6G6D, LY6G6F, LY6G6F-LY6G6D, LY6K, LY6S, LY75, LY75-CD302, LY9, LYNX1, LYPD3, LYPD5, LYPLA1, LYSET, LYSMD3, LYSMD4, LYVE1, M6PR, MACF1, MACO1, MADCAM1, MADD, MAG, MAGEA4, MAGED4, MAGED4B,
MAGEH1, MAGT1, MAL, MAL2, MALL, MALRD1, MAMDC4, MAN1A1, MAN1A2, MAN1B1, MAN1C1, MAN2A1, MAN2A2, MANBAL, MANEA, MANSC1, MANSC4, MAOA, MAOB, MAP3K1, MAPKAPK2, MAPKAPK3, MAPKAPK5, MARCHF1, MARCHF11,
MARCHF2, MARCHF3, MARCHF4, MARCHF5, MARCHF6, MARCHF8, MARCHF9, MARCO, MARK3, MARS1, MARVELD1, MARVELD2, MARVELD3, MAS1, MAS1L, MAST1, MAST2, MAST3, MAVS, MBOAT1, MBOAT2, MBOAT4, MBOAT7, MBTPS1, MBTPS2,
MC1R, MC2R, MC3R, MC4R, MC5R, MCAM, MCEMP1, MCHR1, MCHR2, MCL1, MCOLN1, MCOLN2, MCOLN3, MCTP1, MCTP2, MCU, MCUB, MCUR1, MDFIC, MDGA2, MED17, MED23, MED24, MEGF10, MEGF11,
MEGF8, MEGF9, MELK, MEMO1, MEP1A, MEP1B, MERTK, MET, METTL21A, METTL25B, METTL2B, MFAP3, MFAP3L, MFF, MFN1, MFN2, MFRP, MFSD1, MFSD11, MFSD12, MFSD2A, MFSD2B, MFSD6, MFSD6L, MFSD8,
MGAM, MGAM2, MGARP, MGAT1, MGAT4C, MGAT5, MGAT5B, MGST1, MGST2, MGST3, MIA2, MIA3, MICA, MICAL2, MICAL3, MICB, MICOS10, MICU3, MID1, MIEF1, MIEF2, MIGA1, MIGA2, MILR1, MIMS1,
MIMS2, MINAR1, MINAR2, MIP, MISFA, MISO1, MKNK1, MLANA, MLC1, MLEC, MLLT10, MLNR, MMD, MMD2, MME, MMGT1, MMP14, MMP15, MMP16, MMP24, MOG, MOGAT1, MOGAT2, MOGAT3, MOGS,
MOSMO, MOSPD1, MOSPD2, MOSPD3, MOXD1, MPC1, MPC1L, MPC2, MPDU1, MPEG1, MPG, MPHOSPH10, MPIG6B, MPL, MPPE1, MPV17, MPV17L, MPV17L2, MPZ, MPZL1, MPZL2, MPZL3, MR1, MRAP, MRAP2,
MRC1, MRC2, MRGPRD, MRGPRE, MRGPRF, MRGPRG, MRGPRX1, MRGPRX2, MRGPRX3, MRGPRX4, MRPS22, MRS2, MS4A1, MS4A10, MS4A12, MS4A13, MS4A14, MS4A15, MS4A18, MS4A2, MS4A3, MS4A4A, MS4A4E, MS4A5, MS4A6A,
MS4A6E, MS4A7, MS4A8, MSANTD3-TMEFF1, MSLN, MSLNL, MSMB, MSMO1, MSR1, MST1R, MT-ATP6, MT-ATP8, MT-CO1, MT-CO2, MT-CO3, MT-CYB, MT-ND1, MT-ND2, MT-ND3, MT-ND4, MT-ND4L, MT-ND5, MT-ND6, MTARC2, MTCH1,
MTCH2, MTCL3, MTDH, MTFP1, MTFR2, MTHFD1L, MTLN, MTNAP1, MTNR1A, MTNR1B, MTUS1, MTX1, MUC1, MUC12, MUC13, MUC15, MUC16, MUC17, MUC21, MUC22, MUC3A, MUC4, MUCL3, MUL1, MUSK,
MVD, MXRA8, MYADM, MYADML2, MYCT1, MYD88, MYEOV, MYLK, MYLK3, MYLK4, MYMK, MYO5A, MYOF, MYORG, MYRF, MYRFL, N4BP2L2, NAA25, NAALAD2, NAALADL2, NAGPA, NALCN, NALF1, NALF2, NAT14,
NAT8, NAT8B, NBAS, NBEA, NCAM1, NCAM2, NCEH1, NCKAP1, NCKAP1L, NCKIPSD, NCLN, NCMAP, NCR1, NCR2, NCR3, NCR3LG1, NCSTN, NDC1, NDFIP1, NDFIP2, NDRG1, NDRG2, NDRG4, NDST1, NDST2,
NDUFA1, NDUFA11, NDUFA13, NDUFA3, NDUFA9, NDUFB1, NDUFB11, NDUFB2, NDUFB3, NDUFB4, NDUFB5, NDUFB6, NDUFB8, NDUFC1, NDUFC2, NDUFC2-KCTD14, NDUFS2, NECTIN1, NECTIN2, NECTIN3, NECTIN4, NEGR1, NELL2, NEMP1, NEMP2,
NEO1, NETO1, NETO2, NF1, NFAM1, NFASC, NFXL1, NGFR, NGLY1, NIF3L1, NIM1K, NINJ1, NINJ2, NIPA1, NIPA2, NIPAL1, NIPAL2, NIPAL3, NIPAL4, NKAIN1, NKAIN2, NKAIN3, NKAIN4, NKG7, NKPD1,
NLGN1, NLGN2, NLGN3, NLGN4X, NLGN4Y, NMBR, NMUR1, NMUR2, NNAT, NNT, NOL6, NOMO1, NOMO2, NOMO3, NOTCH1, NOTCH2, NOTCH3, NOTCH4, NOX1, NOX3, NOX4, NOX5, NPBWR1, NPBWR2, NPC1,
NPC1L1, NPDC1, NPFFR1, NPFFR2, NPHP4, NPHS1, NPHS2, NPIPA1, NPIPA2, NPIPA3, NPIPA5, NPIPA6, NPIPA7, NPIPA8, NPIPA9, NPIPB11, NPIPB12, NPIPB13, NPIPB15, NPIPB2, NPIPB3, NPIPB4, NPIPB5, NPIPB6, NPIPB7
